endoplasmic reticulum exit site
Homo sapiens, Harmonizome dataset COMPARTMENTS Text-mining Protein Localization Evidence Scores

An endoplasmic reticulum part at which COPII-coated vesicles are produced. (Gene Ontology, GO_0070971)

Set type: cellular component
Association: protein-cellular component associations from automated text-mining of biomedical literature
Measurement: association by text-mining

Genes (119):
SEC16A SEC31A SEC13 MIA3 SEC24B SEC23IP SEC16B MIA2 LMAN1 YIPF5 SEC23A SEC24D AHRR TFG YIF1A MPPE1 GOLPH3 NUCB1 TAMALIN ARF1 SEC31B DDHD2 PGAP1 BCAP31 ZNF787
PI4KA ATL3 CCDC88C CANX EDEM1 RAB43 KDELR1 DDHD1 BCAP29 CHRNA4 TAPBP SEC24A RCN1 SLC10A3 ARHGAP32 PI4K2A B3GALT4 VCP MYBL1 STX17 DPM1 BET1 STX6 SIAH2 STX18
DCTN1 WDR1 GAS1 SRL CYTH1 RAB11B ZFYVE1 RAB1A RGS19 CCDC88A RAB18 DCTN2 ULK1 GOSR2 IFIT1 RTN1 GOLGA4 CALU STIP1 MGAT5 CDK5R1 HLA-B KSR1 DAD1 CLASP2
DNAH14 DNAH12 SLC1A1 PPP1R1B KCNH2 PEX16 NBR1 ASPSCR1 WIPI1 DNAH5 CSTA RAB1B DYNC1H1 CHPF PEX3 COPE DNAH9 CAVIN1 RAB10 CDKN2A LAMP1 ATF6 MOGS FGFR4 DPYSL2
STX5 PDIA3 YKT6 LEMD3 B4GALT6 OSBP CASQ1 HSPA8 CASQ2 GRIP1 PPP1CC MPL RIPK4 GABARAP SYNE1 KIF5B AMFR SERPINA4 TBK1
